Phase I - Functionalization of compounds
Homo sapiens, Harmonizome dataset Reactome Pathways 2024

Link: https://reactome.org/PathwayBrowser/#/R-HSA-211945
Set type: pathway
Association: protein-pathway associations from curated pathways
Measurement: association by literature curation

Genes (105):
- CYP46A1 (cytochrome P450 family 46 subfamily A member 1)
- CYP2B6 (cytochrome P450 family 2 subfamily B member 6)
- FMO3 (flavin containing dimethylaniline monoxygenase 3)
- SMOX (spermine oxidase)
- ALDH1B1 (aldehyde dehydrogenase 1 family member B1)
- CES2 (carboxylesterase 2)
- CYP3A43 (cytochrome P450 family 3 subfamily A member 43)
- FDXR (ferredoxin reductase)
- FMO2 (flavin containing dimethylaniline monoxygenase 2)
- CYP51A1 (cytochrome P450 family 51 subfamily A member 1)
- MAOB (monoamine oxidase B)
- AADAC (arylacetamide deacetylase)
- CYP26A1 (cytochrome P450 family 26 subfamily A member 1)
- CYP2C18 (cytochrome P450 family 2 subfamily C member 18)
- AIP (AHR interacting HSP90 co-chaperone)
- CYP26B1 (cytochrome P450 family 26 subfamily B member 1)
- ADH5 (alcohol dehydrogenase 5 (class III), chi polypeptide)
- CYP4V2 (cytochrome P450 family 4 subfamily V member 2)
- ADH6 (alcohol dehydrogenase 6 (class V))
- ALDH3A1 (aldehyde dehydrogenase 3 family member A1)
- CYP1A1 (cytochrome P450 family 1 subfamily A member 1)
- ADH1B (alcohol dehydrogenase 1B (class I), beta polypeptide)
- CYP4A11 (cytochrome P450 family 4 subfamily A member 11)
- MTARC2 (mitochondrial amidoxime reducing component 2)
- NQO2 (N-ribosyldihydronicotinamide:quinone dehydrogenase 2)
- CYP11A1 (cytochrome P450 family 11 subfamily A member 1)
- CYP2C8 (cytochrome P450 family 2 subfamily C member 8)
- CYP3A5 (cytochrome P450 family 3 subfamily A member 5)
- POMC (proopiomelanocortin)
- CYP1B1 (cytochrome P450 family 1 subfamily B member 1)
- CYP27A1 (cytochrome P450 family 27 subfamily A member 1)
- CYP27B1 (cytochrome P450 family 27 subfamily B member 1)
- CYP2C19 (cytochrome P450 family 2 subfamily C member 19)
- CYP4F3 (cytochrome P450 family 4 subfamily F member 3)
- ADH7 (alcohol dehydrogenase 7 (class IV), mu or sigma polypeptide)
- CYP4A22 (cytochrome P450 family 4 subfamily A member 22)
- MTARC1 (mitochondrial amidoxime reducing component 1)
- ACSS2 (acyl-CoA synthetase short chain family member 2)
- CYP4F12 (cytochrome P450 family 4 subfamily F member 12)
- RXRA (retinoid X receptor alpha)
- CYB5R3 (cytochrome b5 reductase 3)
- CYP2W1 (cytochrome P450 family 2 subfamily W member 1)
- CYP2C9 (cytochrome P450 family 2 subfamily C member 9)
- CYP2A13 (cytochrome P450 family 2 subfamily A member 13)
- ALDH1A1 (aldehyde dehydrogenase 1 family member A1)
- ALDH2 (aldehyde dehydrogenase 2 family member)
- CYP2A7 (cytochrome P450 family 2 subfamily A member 7)
- PTGS1 (prostaglandin-endoperoxide synthase 1)
- CYP4F8 (cytochrome P450 family 4 subfamily F member 8)
- ARNT (aryl hydrocarbon receptor nuclear translocator)
- CYP21A2 (cytochrome P450 family 21 subfamily A member 2)
- AOC2 (amine oxidase copper containing 2)
- CYP4F2 (cytochrome P450 family 4 subfamily F member 2)
- AOC3 (amine oxidase copper containing 3)
- CES1 (carboxylesterase 1)
- CYP4F11 (cytochrome P450 family 4 subfamily F member 11)
- CYP2S1 (cytochrome P450 family 2 subfamily S member 1)
- CYP2J2 (cytochrome P450 family 2 subfamily J member 2)
- CYP1A2 (cytochrome P450 family 1 subfamily A member 2)
- FDX1 (ferredoxin 1)
- CYP8B1 (cytochrome P450 family 8 subfamily B member 1)
- NCOA2 (nuclear receptor coactivator 2)
- CYP4F22 (cytochrome P450 family 4 subfamily F member 22)
- CYP2U1 (cytochrome P450 family 2 subfamily U member 1)
- PAOX (polyamine oxidase)
- FMO1 (flavin containing dimethylaniline monoxygenase 1)
- AHRR (aryl hydrocarbon receptor repressor)
- ADH1A (alcohol dehydrogenase 1A (class I), alpha polypeptide)
- CYP24A1 (cytochrome P450 family 24 subfamily A member 1)
- CYP7B1 (cytochrome P450 family 7 subfamily B member 1)
- PTGES3 (prostaglandin E synthase 3)
- ARNT2 (aryl hydrocarbon receptor nuclear translocator 2)
- PTGIS (prostaglandin I2 synthase)
- FDX2 (ferredoxin 2)
- CYB5B (cytochrome b5 type B)
- CYP3A7 (cytochrome P450 family 3 subfamily A member 7)
- CYP19A1 (cytochrome P450 family 19 subfamily A member 1)
- CYP26C1 (cytochrome P450 family 26 subfamily C member 1)
- CYP7A1 (cytochrome P450 family 7 subfamily A member 1)
- CYP2A6 (cytochrome P450 family 2 subfamily A member 6)
- ACSS1 (acyl-CoA synthetase short chain family member 1)
- NR1H4 (nuclear receptor subfamily 1 group H member 4)
- ADH1C (alcohol dehydrogenase 1C (class I), gamma polypeptide)
- CYP3A4 (cytochrome P450 family 3 subfamily A member 4)
- POR (cytochrome p450 oxidoreductase)
- CYP39A1 (cytochrome P450 family 39 subfamily A member 1)
- CES3 (carboxylesterase 3)
- MAOA (monoamine oxidase A)
- EPHX1 (epoxide hydrolase 1)
- AOC1 (amine oxidase copper containing 1)
- CYP2D6 (cytochrome P450 family 2 subfamily D member 6 (gene/pseudogene))
- CMBL (carboxymethylenebutenolidase homolog)
- ADH4 (alcohol dehydrogenase 4 (class II), pi polypeptide)
- CYP2F1 (cytochrome P450 family 2 subfamily F member 1)
- CYP4B1 (cytochrome P450 family 4 subfamily B member 1)
- NCOA1 (nuclear receptor coactivator 1)
- CBR3 (carbonyl reductase 3)
- CYP11B2 (cytochrome P450 family 11 subfamily B member 2)
- HSP90AB1 (heat shock protein 90 alpha family class B member 1)
- CYP2E1 (cytochrome P450 family 2 subfamily E member 1)
- BPHL (biphenyl hydrolase like)
- CYP11B1 (cytochrome P450 family 11 subfamily B member 1)
- CYP2R1 (cytochrome P450 family 2 subfamily R member 1)
- AHR (aryl hydrocarbon receptor)
- TBXAS1 (thromboxane A synthase 1)
